# ZNF765 (zinc finger protein 765)

Organism: Homo sapiens
Source: ChEA3 tissue library, heart
Content: genes co-expressed with the factor in samples of this tissue

Co-expressed genes (300):
DCDC1, RP11-586D19.1, APOBEC3G, FBXO24, TMEM191C, CTD-3105H18.18, MDS2, KRT15, CD101, C16orf95, KCNJ10, PLEKHD1, RP11-212P7.1, B3GALT1, GCNT3, CEP41, SEC14L6, KCNC2, CATSPERG, SLC26A8, DDX25, OTOA, KLF2P4, SIGLEC14, ACTG1P9,
ZNF585A, C12orf76, NIBAN3, TYW5, FAM90A24, RP11-52B19.10, SLC27A5, ATP10B, RP11-451G4.2, NEK2, TNFRSF9, RGS8, MTBP, MAP3K15, EVPL, ELAPOR1, CCDC125, RPS6KA5, RAET1E, GALR1, PRELID3A, FAM161A, ACBD7, MAGIX, PRKD3,
DUSP19, SGO2, ADH4, UPP2, CFAP74, KB-1980E6.2, ACER3, RP11-386I23.1, INPP5F, AP003068.18, LAX1, GPN2, AK7, TSSK1A, AP1S3, ZNF419, RIMKLBP2, HMGB1P8, CLLU1, PCDHA9, STAR, FUT3, CLCN2, SGK3, ANKRD36BP2,
SPATA21, RP11-402K9.1, RP11-820K3.3, RPS11P6, PRDM7, DYNC2LI1, AC083899.1, ZNF253, SANBR, ETF1P2, CCL28, SPATA31C1, CPB2, SCML4, RP11-270M14.1, NTRK3, DISP1, RP3-499B10.3, TTPA, RP11-484L7.2, POLN, KLK10, SLC9A4, FAM9B, KCNAB3,
AC008686.1, CASP8, RP13-130D24.1, RPL21P135, KCNV2, KRT18P59, TP53AIP1, SULT1C4, RP11-1016B18.1, TDRD12, GSDMA, TEX101, KRT8P11, PDILT, AGGF1P3, UGT1A10, AC007551.2, USP9YP3, GFRAL, RAET1K, TSPEAR, ARSK, ARHGAP42P4, C4orf36, RP11-331G2.6,
HSP90AA2P, PNPLA1, SHC1P2, CHIAP2, GAPDHP20, PATE1, SLC6A11, CKAP2P1, SLC25A38P1, PPP1R26P2, RP11-98P2.1, SLC35E3, GNG3, RPSAP69, RP11-294C11.8, RP11-160H12.3, DDX6P2, CD70, RP11-28O3.1, RP11-15H7.2, SIGLEC21P, OR7D1P, RP11-72M10.8, AC009518.2, OR14C36,
OTOG, OR11H6, KRTAP5-5, PKMP5, OPN1MW, DUX4L19, ZNF33CP, KRT76, RPSAP5, CACNA1B, TNRC18P3, SDR42E1, PSG6, FRMPD2B, MPZL3, UBASH3A, RP11-334E6.2, ARHGAP8, ANKMY1, SLC7A14, SLIRP, RP11-526A4.1, CNBD2, ZCWPW2, THADA,
IFT20, GALK2, SPC25, NAV3, SMCR8, TGFA, SWSAP1, DEF6, MZB1, RNASE10, MS4A4E, CFAP46, CIROZ, ZNF114, LRTOMT, NOS2P3, TULP2, IKBKE, TSPAN19, FCGR3B, ABCC2, IL1R2, ZFR2, GCM1, ZNF556,
SSUH2, DCAF16, SLC19A3, AP1G1, SLC51A, RNF212, TRPV4, MUC20P1, AMDHD1, ANKRD36B, MROH8, PSD4, MAP1LC3C, EEF1A1P4, ST7L, SLC38A11, ZNF724, PSTPIP1, TRIQK, ZNF544, TENM1, P2RX3, TREM1, ABC7-42404400C24.1, MMP8,
CAMK1G, CEP76, GTF2H2, VRK2, INIP, NFKBIB, ZNF677, GSG1, TAOK2, MPPED1, USP54, MUC13, ADARB1, CXCL16, HLA-DQB1, BMP8B, MFSD2B, ZNF566, NEIL3, SDCCAG8, MRI1, ZNF583, TWIST1, SLC16A2, ERCC4,
BRPF1, TAF8, PTRH1, RP11-345J4.3, FRMPD1, COQ7, TONSL, CACNA1A, DAB1, EFCAB11, IL7R, EMC4, ZNF486, MANSC1, MOCS3, ZNF440, EPHA5, CDH15, SLC36A4, EYS, CTRL, REXO1L1P, TAF1, STAP2, TSSC2,
HDDC3, HERPUD2, ZNF83, ARHGEF39, LY75-CD302, KIF18B, MGMT, RAP1GAP, PLEKHA2, CINP, NME6, CC2D1A, ISG20, C16orf89, PPP6C, RFLNB, USP33, TMEM68, CNTN1, PARP16, ZNF100, C1orf216, GIMAP2, C21orf58, PROSER3
